# PMC8901773-41598 2022 7986 MOESM6 ESM.xls-LPS Vs CRT-gene Symbol ENSEMBL Gene ID IRF6

Organism: Homo sapiens
Source: Enrichr library Rummagene transcription factors
Set type: gene sets mined from supplementary tables of open-access papers
Resource: https://rummagene.com/

Genes (73):
- DUSP5 (dual specificity phosphatase 5)
- NPEPPS (aminopeptidase puromycin sensitive)
- SUMO2 (small ubiquitin like modifier 2)
- ZC3H12C (zinc finger CCCH-type containing 12C)
- HOXD8 (homeobox D8)
- DBNL (drebrin like)
- SEC24B (SEC24 homolog B, COPII component)
- C2 (complement C2)
- PEPD (peptidase D)
- POLR2D (RNA polymerase II subunit D)
- TST (thiosulfate sulfurtransferase)
- ACTN1 (actinin alpha 1)
- MAPK8IP1 (mitogen-activated protein kinase 8 interacting protein 1)
- GJA1 (gap junction protein alpha 1)
- FHL3 (four and a half LIM domains 3)
- BCAR3 (BCAR3 adaptor protein, NSP family member)
- FAM149B1 (family with sequence similarity 149 member B1)
- SLC38A10 (solute carrier family 38 member 10)
- CERS4 (ceramide synthase 4)
- RGS3 (regulator of G protein signaling 3)
- CFL2 (cofilin 2)
- PFKP (phosphofructokinase, platelet)
- ARFRP1 (ARF related protein 1)
- ALPK1 (alpha kinase 1)
- KGD4 (alpha-ketoglutarate dehydrogenase subunit 4)
- PDP2 (pyruvate dehydrogenase phosphatase catalytic subunit 2)
- MRPL27 (mitochondrial ribosomal protein L27)
- GPR35 (G protein-coupled receptor 35)
- MGMT (O-6-methylguanine-DNA methyltransferase)
- ITGB3 (integrin subunit beta 3)
- CFL1 (cofilin 1)
- DENND2C (DENN domain containing 2C)
- FLII (FLII actin remodeling protein)
- BAG5 (BAG cochaperone 5)
- PIGT (phosphatidylinositol glycan anchor biosynthesis class T)
- FBXO42 (F-box protein 42)
- EIF4A1 (eukaryotic translation initiation factor 4A1)
- NDUFS4 (NADH:ubiquinone oxidoreductase subunit S4)
- MGAT1 (alpha-1,3-mannosyl-glycoprotein 2-beta-N-acetylglucosaminyltransferase)
- CCT2 (chaperonin containing TCP1 subunit 2)
- GAB4 (GRB2 associated binding protein family member 4)
- ANKRD29 (ankyrin repeat domain 29)
- PTP4A3 (protein tyrosine phosphatase 4A3)
- CNDP1 (carnosine dipeptidase 1)
- TOX3 (TOX high mobility group box family member 3)
- PTGS2 (prostaglandin-endoperoxide synthase 2)
- TNIP1 (TNFAIP3 interacting protein 1)
- CISD2 (CDGSH iron sulfur domain 2)
- PNPLA7 (patatin like domain 7, lysophospholipase)
- PTGES (prostaglandin E synthase)
- MAP2K2 (mitogen-activated protein kinase kinase 2)
- ETFA (electron transfer flavoprotein subunit alpha)
- CLTA (clathrin light chain A)
- TANGO2 (transport and golgi organization 2 homolog)
- MYO1F (myosin IF)
- A4GALT (alpha 1,4-galactosyltransferase (P1PK blood group))
- HDGF (heparin binding growth factor)
- PIGW (phosphatidylinositol glycan anchor biosynthesis class W)
- ADRM1 (ADRM1 26S proteasome ubiquitin receptor)
- PLEKHF2 (pleckstrin homology and FYVE domain containing 2)
- GJB1 (gap junction protein beta 1)
- BCL9 (BCL9 transcription coactivator)
- R3HDM4 (R3H domain containing 4)
- FSTL1 (follistatin like 1)
- PER2 (period circadian regulator 2)
- HIF1A (hypoxia inducible factor 1 subunit alpha)
- BCAR1 (BCAR1 scaffold protein, Cas family member)
- LIMK1 (LIM domain kinase 1)
- TIMM44 (translocase of inner mitochondrial membrane 44)
- HPN (hepsin)
- SIX5 (SIX homeobox 5)
- GAB2 (GRB2 associated binding protein 2)
- MCRS1 (microspherule protein 1)

Study: PMC8901773
